Organism: Homo sapiens
Source: DGIdb

Targets (20):
- APRT (adenine phosphoribosyltransferase): NCI
- CAMK2B (calcium/calmodulin dependent protein kinase II beta): NCI
- CCN2 (cellular communication network factor 2): NCI
- DDIT3 (DNA damage inducible transcript 3): NCI
- DIABLO (diablo IAP-binding mitochondrial protein): NCI
- F9 (coagulation factor IX): NCI
- GFAP (glial fibrillary acidic protein): NCI
- GPD2 (glycerol-3-phosphate dehydrogenase 2): NCI
- H4C16 (H4 histone 16): NCI
- HTRA1 (HtrA serine peptidase 1): NCI
- ITGAL (integrin subunit alpha L): NCI
- ITGB2 (integrin subunit beta 2): NCI
- NCF1 (neutrophil cytosolic factor 1): NCI
- PIK3CG (phosphatidylinositol-4,5-bisphosphate 3-kinase catalytic subunit gamma): NCI
- PRDX1 (peroxiredoxin 1): NCI
- PTPRC (protein tyrosine phosphatase receptor type C): DTC
- SFTPA1 (surfactant protein A1): NCI
- SLC2A4 (solute carrier family 2 member 4): NCI
- TDO2 (tryptophan 2,3-dioxygenase): NCI
- XRCC5 (X-ray repair cross complementing 5): NCI

Compound: HYDROGEN PEROXIDE
